Set: Abnormal Tail Length (MP:0011999)
Species: Mus musculus
Database: Enrichr library KOMP2 Mouse Phenotypes 2022
Set type: genes associated with a phenotype
Resource: https://www.mousephenotype.org/

Genes (9):
- Dnase1l2 (deoxyribonuclease 1-like 2)
- Fgf7 (fibroblast growth factor 7)
- Cyb561 (cytochrome b-561)
- Cant1 (calcium activated nucleotidase 1)
- Chd1l (chromodomain helicase DNA binding protein 1-like)
- Micu1 (mitochondrial calcium uptake 1)
- Npr2 (natriuretic peptide receptor 2)
- Hoxc12 (homeobox C12)
- Htr1f (5-hydroxytryptamine (serotonin) receptor 1F)
